intrinsic apoptotic signaling pathway in response to osmotic stress
Rattus norvegicus, Gene Ontology annotations

The series of molecular signals in which an intracellular signal is conveyed to trigger the apoptotic death of a cell. The pathway is induced in response to changes in intracellular ion homeostasis, and ends when the execution phase of apoptosis is triggered.

Identifier: GO:0008627
Parent terms: is a cellular response to osmotic stress; is a intrinsic apoptotic signaling pathway
Aspect: biological process
Evidence codes: IEA electronic annotation; ISO sequence orthology; ISS sequence or structural similarity

Genes annotated directly (2):
- Casp3 (caspase 3): involved in, IEA; ISO
- Scn2a (sodium voltage-gated channel alpha subunit 2): acts upstream of or within, ISS; ISO
